Organism: Homo sapiens
Source: miEAA, GO Annotations indirect mature

microRNAs (49):
hsa-miR-4709-3p, hsa-miR-6891-5p, hsa-miR-4717-3p, hsa-miR-4748, hsa-miR-3173-3p, hsa-miR-4311, hsa-miR-3622a-5p, hsa-miR-7154-3p, hsa-miR-7157-5p, hsa-miR-329-3p, hsa-miR-619-5p, hsa-miR-4476, hsa-miR-3185, hsa-miR-4310, hsa-miR-3125, hsa-miR-514b-5p, hsa-miR-4464, hsa-miR-765, hsa-miR-3664-5p, hsa-miR-224-5p, hsa-miR-128-3p, hsa-miR-4533, hsa-miR-597-5p, hsa-miR-1295b-3p, hsa-miR-6859-5p,
hsa-miR-3928-3p, hsa-miR-4423-3p, hsa-miR-6876-5p, hsa-miR-1252-5p, hsa-miR-3681-3p, hsa-miR-6506-5p, hsa-miR-3617-3p, hsa-miR-362-3p, hsa-miR-5197-3p, hsa-miR-329-5p, hsa-miR-766-5p, hsa-miR-6894-5p, hsa-miR-5003-3p, hsa-miR-3916, hsa-miR-5089-5p, hsa-miR-216a-3p, hsa-miR-216b-5p, hsa-miR-500b-3p, hsa-miR-6077, hsa-miR-592, hsa-miR-144-3p, hsa-miR-7847-3p, hsa-miR-513c-5p, hsa-miR-5582-5p

microRNA set: positive regulation of strand invasion (GO:0098530)
